Gene list: Orbital area, medial part
Species: Mus musculus (genes given as human orthologs)
Database: Harmonizome dataset Allen Brain Atlas Adult Mouse Brain Tissue Gene Expression Profiles
Set type: tissue
Association: gene-tissue associations by differential expression of gene across tissues
Measurement: gene expression by in situ hybridization

High expression (939):
LRRC19, DNMT3L, CFAP77, CLNK, DDX6, SCHIP1, HSP90AB1, PCDH10, AIPL1, ECHDC2, POLR1H, OGA, RORC, DOC2A, GRK4, ZFP36L2, SLC22A2, FAM234B, PPP3R2, TPPP, UXT, TNNC1, CCDC146, NOL4, KLHL32,
NUBPL, BMP2K, TBK1, FIGLA, ADGRF4, TBX22, GPR141, SYF2, CDKN2A, FGFBP1, LDHA, SH3BGRL3, SPRED3, SFRP4, NEUROG2, CCNYL1, MYOT, VAMP5, PLD4, ZNF14, UGT2A1, LRIG3, FER1L5, OSGEPL1, FREM2,
SSNA1, TRUB2, GEMIN6, KCNU1, CRABP1, EEF1AKMT2, TUBAL3, ZMYND15, FBRSL1, CAPSL, DHX9, KIAA1549L, SNX10, NBEAL2, SPRED1, DECR2, SAMD12, AKAP7, CA1, ADAM7, ENDOG, TMPRSS15, BEST1, SMCO2, OIP5,
HLTF, MAP4K1, SSB, TFPI2, CST6, ATP6V0C, LINGO1, VWCE, TNF, FCRL5, CDKN3, SIRPB1, RPL7L1, CLEC10A, COPZ1, IGSF1, MRPL16, PLPP7, ARL14, CARNMT1, HAS2, CERS3, SHISA5, NAPEPLD, ALDH3A1,
OR52I2, HSPG2, TMEM50A, SRD5A1, DCST1, STRN4, DUOX1, TUBGCP2, IPO5, TIMM13, SETDB1, TMEM63C, SPATA25, KIF21B, IFT70A, SMC4, VPS29, FBXO47, ABI1, EFCAB6, INAVA, TERB1, MED22, GALNT7, DOK3,
TAS2R31, ZNF394, FZD10, SH3GLB2, GDPD4, TCTN2, POP7, C1orf52, GXYLT1, CHRNA1, VPS33A, SEPTIN9, KCNMB2, FARP1, PM20D2, PGK1, SLC2A8, KCNG2, ADGRL1, PCDHA2, HSPH1, VAPA, SH3TC2, NUP210L, GNL1,
IPO7, GSTM1, ENTPD8, NDUFAF8, PPARA, LBR, SLC5A8, DPYS, CABIN1, CLEC1A, EFNA4, UBD, TCEANC, GK5, IDS, SRR, KBTBD12, SLC7A7, GABRR1, LYZL1, DUSP7, OR10W1, FCHO1, ALKBH1, ZNF354B,
SMAD9, TAF12, SPATA22, JPT1, DDX50, CIAO2A, MSLN, HKDC1, SLCO1A2, PCDHA10, SLC13A2, RAB12, KRT36, LDLRAD4, NT5C3A, KANK1, SCIN, TNFSF4, ATL1, NCAM2, FBXO22, PPP1R35, HPSE2, KCNH6, GLB1L3,
PBK, SLC38A11, TAS2R10, DDX3Y, ADCY2, ZNF786, AIP, SMPX, SYNGR1, TDRD6, ANKRD17, RBFOX2, ELP4, SMNDC1, OR52B2, COG3, PUM1, WASF1, USP27X, ASB12, CFAP299, SERPINA5, NSD3, DLGAP2, CCDC185,
PMEPA1, NLGN1, NTRK3, UBE2D3, GK, TRIM21, PRSS45P, CREG2, NUDT18, MAP3K10, DTNA, SELP, EVC, ZBED5, PNRC2, CHRNE, FBXO48, SRD5A2, PIN1, BPIFA2, P3H2, ELP1, KCNB2, TICAM1, FAM124A,
SUSD5, AMBP, EVI5, CR2, USP37, PCID2, TMEM240, FCER1G, SRSF9, POT1, LOXL4, TM4SF5, NEU1, KIAA0040, RB1CC1, PCDHGA11, TMEM54, TRMT1L, ZNF524, CYCS, TNFAIP2, CNRIP1, TERB2, UBE2B, FUBP3,
STON2, SLC30A10, TTYH1, KAT7, ABI2, EPOR, BFSP2, DPP4, CLEC7A, GML, AGL, BPI, RAB33A, PRDM1, KALRN, WDR48, OTUB2, TNKS2, GATC, HIVEP3, DHX16, EXD2, KIFBP, NLRP9, GUF1,
IL11RA, A3GALT2, ETFBKMT, LIG4, AGBL3, FBXL7, DAZ2, ARRDC5, DNAJC13, LTK, ZNF182, IL1RN, GLT8D2, MMP21, HCFC2, KIF11, C1QTNF6, CDK2AP2, BRDT, CDK9, WDR17, FIRRM, GINS1, GOLGA4, BRINP2,
PPP1R12A, KRT12, OR7C1, LRRC66, ACO1, ATP6V0D1, GJB4, FAM32A, AHR, ADGRB1, PACS1, ARSI, DMXL2, MAP2K2, OAS2, OTOP2, RAPH1, PTPN1, WDR25, IFRD1, TECPR2, YDJC, CLEC4A, SCN2A, ELAPOR2,
PIERCE1, MIB1, ARHGAP42, ARFGEF3, VPS4B, RTL6, TPRG1, LRRC30, IGSF8, EMC2, CYFIP2, FBXW7, STMN2, PTPRH, ISY1-RAB43, PLPP5, SCARF2, RAD23B, WIPI2, PPP3CC, ADAM10, PNPLA5, CDK13, LAS1L, ORMDL2,
C16orf78, OSBPL2, ADAMTS13, CDH10, PJA1, SPCS1, SMIM23, NEIL2, CAPN5, ARHGAP32, NEDD1, SLC23A3, C5AR2, E4F1, DSG1, KIF4A, TSPAN5, CCT6B, CLEC18B, UBTD2, SCP2D1, COX15, SLC1A7, SLC26A5, CFP,
PTP4A3, CTNND2, RUFY2, LAMA4, NME6, LARGE2, B3GNT3, EXT2, ZMYM2, CDK11A, EIF1AY, NMB, HAPLN2, DMAC2L, QRFPR, CAP2, CTTNBP2NL, TESK1, RAPSN, SH2D6, FRMD6, BARD1, BAK1, IQCK, TCEA3,
ARMC2, CCDC27, ZFYVE26, TMEM40, NPLOC4, MYH13, OPHN1, LDLRAD3, TPR, ADRA1D, KDM4D, NUDT15, ZSCAN21, SLC12A1, METAP1, OR4Q3, WDR70, NXPE4, PRPS1L1, GRB2, SERPINA11, TBC1D12, ESPNL, GDF2, SLC35D1,
MPHOSPH10, UBE2E3, ATR, CPSF1, LLPH, IRAK1BP1, CHSY3, AMPD1, LACTB2, FMN2, AHDC1, CD40LG, MAPK8IP3, HEPHL1, TRIM6, LCN10, MIER1, SNX7, CYB5A, RNF169, CACNG3, BRPF3, NOXRED1, ATP9A, CACNA2D1,
FTH1, MAGI2, CLP1, GPATCH2L, ENDOU, GRM3, STMND1, BCDIN3D, TMED9, OSTM1, MOV10L1, S100A6, SLX9, BICDL2, UTP25, CTDP1, OGFOD2, DNAJC19, MARCHF1, SAG, NOL4L, RAB44, NRTN, SIRPA, TMEM202,
MAGEB18, ACTR1A, GIMAP8, NCCRP1, CMTM2, MGME1, CNTN4, ARC, SNW1, SCGB3A1, RRAGD, CSNK1A1, SPATA31G1, IMP4, CDC26, BLVRB, DISP3, PPP1R37, SLC22A17, TRAF4, UBR3, DDR2, BOD1, C5orf46, LOC101929327,
HIVEP1, SLC12A5, SLU7, RAD50, LRRC41, OR4K5, SYT16, DENND4C, SPACA4, ABHD14A, PKN1, CLTC, ST6GAL2, PCDHGC5, RPE, FAM117B, DACT2, FBXO4, LIPT1, VIPR1, FBXL2, ASCC3, LGSN, MLIP, ITGB6,
KCNT2, RNF138, SMOC2, TRAPPC3L, LZTFL1, TMPRSS11F, SLC6A14, ACTR1B, CSGALNACT1, SERPINA12, RBPMS, NINJ2, SHC2, C14orf180, SUN3, FPR2, ERI1, GATA5, PPM1K, RBM5, OR2T6, LOC646862, ZDHHC17, LINGO2, SLC6A2,
ACOT1, SCUBE1, CEP170, RALGAPB, SLC22A14, CCL1, RTF1, RAPGEF5, MYOCD, DXO, RHOF, ZNF365, MEA1, COCH, RGS18, GLI2, C1orf53, CHMP7, BDP1, UPF3B, VPS50, KANSL1L, ACOT4, H2AC15, FILIP1L,
ALPK3, PUS10, AKAP14, ADNP, ZNF729, CXXC1, UBE2E1, SORT1, PDGFB, NME7, ACTN1, SMAP1, PALMD, TRERF1, STAU2, MATN2, KCNG3, AFG2A, ATP6V0B, NFXL1, CENPO, TMEM114, NQO1, CYP27B1, PAMR1,
CCBE1, CD70, MYH10, NLRP4, SYT17, GSX2, NDST3, CCL5, ITSN2, PPP6C, DHX38, ZNF697, LSR, SNAPC2, ZNF516, FRZB, PPP1R3B, BOLA1, TJP1, MCOLN3, FAM171B, TES, SIX6, CRKL, FOXF2,
CTU1, JAK2, CSRNP3, SLC9A9, PRRG1, FANCC, DAPP1, MTMR12, SLC22A6, OR1L6, GNG4, HERC4, GUCY1A2, PPIB, HOXA6, PAK1IP1, MMP7, RANBP9, MVP, GADD45G, CHST14, DNAJC5G, MRAS, ZNF839, NGEF,
EEPD1, NWD2, EPOP, TCEAL7, LRMDA, FHOD3, RHOT2, KLHDC1, PIBF1, RBM7, MAP3K14, OR4C45, KCNK6, LARP6, WNT2, POF1B, KLHL42, THRB, CFAP90, RASAL1, RNF103, HFM1, EPB41L2, GBP3, UBQLN3,
TXNDC17, TMEM215, VHL, NHLRC3, GRK5, PTGS2, TDRD5, ASAP2, ABCA12, OTULINL, ITLN1, LMTK2, NEB, METTL27, TBC1D14, TMEM229A, POU4F3, SUSD4, PEDS1, KLHL20, C1D, CRYBB3, PODN, PITPNM2, GNL2,
ADAM12, ORC2, KRT75, FGF16, DOCK8, CYSLTR2, MARCHF11, EXOC3L4, MZF1, PRRG3, CES5A, ENPP4, PRAG1, KANK3, RIMBP2, CALHM6, NMNAT1, UBL4A, METTL9, YBX3, RAP2A, POU2F2, GPRC5A, PKP4, LMLN,
DCX, BBS1, PSME4, DKKL1, ANKDD1B, HOXA7, SDHB, RAB1A, GPR26, ORMDL1, CDON, TLK1, ACYP1, FRY, KIF24, RMP64, YTHDC1, PDLIM1, SCGB1A1, ADAD2, GARIN5A, GNAI1, USP46, SPAG8, FGFR1OP2,
RBM45, RTN4R, AQP7, UNC13B, TMEM121, CCNJ, ARL16, PCLO, CSMD1, KCNB1, DPP3, CHST15, OR51D1, CATSPERD, KDM2B, SHC4, MYO3A, OSCP1, IFI16, C4orf46, TRIM32, GPX2, PIP5K1A, TPH1, EPHB6,
HNRNPR, KCNK4, TMEM74, BTG2, VPS45, GFRA2, KEL, CEACAM20, MST1, DUSP2, BMP2, OTUD4, TOMM40, OOSP2, NHLH1, CDC50A, CDK15, BTAF1, CASC3, PRDM4, WNT7A, NSG2, DNM2, GOPC, IKZF4,
TPI1, TTLL1, MEGF9, TADA3, SOX6, FAM131B, BCL2A1, WWOX, ADRM1, SENP1, CGGBP1, ZNF496, GSDMA, ADAP1, UPF3A, SGSM2, MYF5, NCAN, TNIK, PHF24, KNTC1, FAT3, IRF2BPL, FOSB, JMJD1C,
DEDD, CORT, ING2, GIPC1, KCNH3, MAPK12, MAN2B2, CIPC, BTBD10, RAC3, PLCB1, SULT6B1, MARVELD1, BRSK2, PPP1R26, FRRS1L, RAB2A, ELP5, EPHA3, PTPRK, BRME1, WNT7B, TSPEAR, GOLM2, RDM1,
WDR82, DOHH, SCN3A, MPZL3, ACBD7, SELENOV, RNF8, PUS3, SIM1, CEP89, STRA13, PRSS12, TPM3, KLHL2, SORL1, SLC30A3, FAR1, NECTIN3, RNF7, LYPD5, CDK10, PPP1R21, TEX55, TPD52, IL4I1,
PTPN2, CACNA1B, POLR2D, C9orf40, SV2B, SLC35F5, LANCL2, EIF2A, GKN1, FMO2, CLIP1, L3HYPDH, RASEF, FBH1, LDB1, DHX57, DDX18, CDYL2, CDC37, PIGX, DYNLL1, MTR, TRMT9B, VAC14, GHDC,
STRAP, CAMK1, ABR, LEMD3, PDE8A, TTPAL, OTOF, FUT7, ST3GAL5, PGLYRP3, ESYT2, WDR26, SLC26A3, SLC16A8

Low expression (649):
NEU2, DTX3L, SDR9C7, FRRS1, YIPF6, BANF2, POMC, RCAN3, FAM111A, TMT1B, GUCY2F, DAP, NHS, STK26, GOSR1, LIAS, CDKN2D, C2CD2, P2RY1, MEX3A, RHOD, CLEC6A, CCDC187, WFDC9, TC2N,
PDE3A, SUN5, JUND, SMG9, INPP4B, BORA, RNF128, ACTA1, PLEKHA8, TEKT5, COX16, PAPLN, NR1H3, MAB21L1, NAAA, SIAH3, P2RX5, DPYSL4, SGO1, CARHSP1, AP5Z1, SCX, KCTD5, RGS3, AGA,
FCGBP, H2BC10, SLC28A3, LRRC39, PPOX, ZCWPW2, FAM149B1, FAM216B, ITGB4, CCDC137, ZNF777, ADAMTS14, GOLIM4, RTP4, PDK3, STARD10, PDCD1LG2, TTC12, SLC43A1, TOPBP1, TNNI1, ACOT12, NR1I3, CENATAC, OSBPL6,
EI24, CYP26B1, GATA2, IL6ST, CFAP45, BPIFC, BMP15, AMPD2, CYS1, FNTB, TAS1R1, RPS24, FBN2, PKP1, VDR, KAT2B, CCR7, ZNF35, DAPL1, PLA2G7, RABL2A, CCDC127, B3GALT5, FNTA, FOXP3,
NUP37, KIF13B, PDLIM2, MUC20, PDCD2, POU2AF1, SLC45A3, CD209, VSX2, MAP3K6, GLIS1, MYBL1, SIGMAR1, PHOX2B, PNMT, PADI6, IQUB, CYP1A2, IGF2BP3, NSL1, SLC19A1, FGD3, WNT10B, DCUN1D1, WNT1,
BLMH, DHRS3, LAMA1, CALML4, TBX15, ZNF423, DDX31, MASTL, COX6B2, OR4D5, SLC2A4, SNED1, FGF1, GRIN2D, GPX1, ADCY10, A2M, XRCC6, EDN3, PTAFR, PHOSPHO2, NDUFV3, NXPE2, GEM, FHDC1,
PDILT, AMIGO3, TIMP4, CD93, BAZ2B, FAIM, NAT8, ITPRIPL1, SLC17A6, HEPACAM, PATL2, CIMAP2, LRRC1, TIMM8A, PCTP, PKD2, DEFB116, ZHX3, STMN3, HOOK3, TAS2R4, PGM3, TAAR9, QTRT2, COMMD8,
MAP3K8, KIF5B, IRF9, GSS, ORC3, EPGN, GALM, SIRT3, GRHPR, HABP2, SPINK5, FAM199X, B3GNT5, TIPRL, DACH2, RWDD4, TAL2, PNPLA2, TRAF3IP2, UCP3, PRSS42P, TRIM59, FSD2, MTRR, ARHGAP28,
SLC34A2, ADCY6, ARHGEF40, LAD1, RHOG, SLAIN1, IL1R1, ZDHHC20, SMIM19, CBR3, IFI44L, ADIPOR2, PNPLA7, KIF26B, SERPINI2, RNF208, MRPS35, KCNJ1, TATDN2, C8orf82, NDUFV2, MAP4K4, CDH23, HSD3B2, CSRNP1,
DUOXA1, EPHB4, CXCR6, CACHD1, UBE2R2, LRPPRC, DDX51, BCAM, RASSF4, EXOSC3, PROSER1, OR52D1, NIT2, FASTKD4, ST8SIA6, PCOLCE2, SLC25A12, NFKBIB, BTD, MSGN1, KAZALD1, KRT27, PMEL, ZIC2, SLC2A5,
RGS16, EVA1B, LOC100130301, OFD1, NETO2, KIF6, PARP4, TSPO2, PYCR3, CIITA, OSMR, GCKR, ANLN, IL12RB1, TEKT1, ABRACL, PPP1R14A, OLFML2B, STC2, PDE11A, MME, SLC22A15, ABHD14B, KIZ, CYTL1,
DIP2C, PRR15, SDR16C5, TRAF7, HEMK2, SLC25A20, VPS18, CIDEC, SNRNP25, NT5C1B, NDUFB7, PAGR1, STEAP4, TEX47, USP54, FKBP7, HPN, SHCBP1L, DNAJC3, DLX3, FBN1, CIAO1, MAGEE2, REEP5, NKAIN1,
MR1, ADGRE5, ZFP82, GCNT3, SLC38A4, MTMR10, IKZF2, KRT39, LGALS4, SOWAHD, THUMPD2, ALKBH2, SYNRG, CCL28, KLHL24, EDAR, ELMOD3, RTN2, SLC9A1, CTPS1, LZIC, DRAM2, P2RX4, GALNT6, FGFR2,
SRMS, ARMC7, PTGIR, PGD, GPLD1, TEX30, SPIDR, ENGASE, GTF2H4, HCRTR1, TEK, COL6A6, KLB, CHRM2, ACKR3, MRPL39, PDE9A, MED4, FAM89A, BPIFB2, NOP56, ADAMTS4, PTCRA, PHLDA1, CPVL,
CEP192, POU4F2, SPMIP10, DDI2, ACER2, HMOX2, PKHD1, TMEM50B, RBMS3, SLCO4A1, ARRDC1, MSH4, INSRR, ATIC, ZNF488, NKIRAS2, CDH3, MEF2B, TOP2A, TGFBR1, CCDC8, RANGAP1, ZFP92, CHST3, ECEL1,
FGFR3, AIFM2, GALR1, BMAL2, ABCA1, METTL6, TMEM43, RABEPK, OOEP, TMEM125, RBL1, TNNI3, SGK2, PRLR, DSG2, RGCC, SPRR3, TMEM120B, AP4B1, STMN4, PEG3, ANTXR1, FGL1, SEMA5B, PGLYRP1,
GPR37, GLTP, ALS2CL, UBXN10, GSTO1, CTSK, TTYH2, WDR72, EMCN, TNFRSF17, SIGLEC9, HOGA1, FBXO36, SLC4A2, FNDC10, CLGN, GGACT, WFDC2, USH1C, PAPOLA, FRMD4B, FBXO5, LOC101928761, MPC1, PUM3,
ESRRB, GLB1L2, ID4, ALX1, HTR4, SMIM1, PNCK, PIDD1, TLX1, SOSTDC1, NAT1, ATP2A3, CSRP1, EIF4G2, RARS2, TPP1, SHISAL2B, INSL6, C1orf115, ETS1, WDFY2, ZNF326, MECOM, ANK1, ACOXL,
PLCD1, PNPO, DHRS1, NAPSA, SFXN4, DDX5, CASS4, LRIG2, PPM1J, IL7, UNC5B, GNB2, HYCC2, TAF13, HNF1B, EFS, IGF2BP1, RHOJ, DAP3, NCR1, SLC7A13, HARS1, LRRC46, NOL11, ZZEF1,
AGMAT, SLC25A33, CFAP300, OLIG2, ZC3H8, TMEM208, MUC5B, POLD4, KANSL3, BRAT1, MCUB, CLDN11, TTLL8, ANXA10, PXN, FOXD2, SOX10, PMS1, RBM8A, RXRB, ANKS6, FMC1, TYW1, POU4F1, MAP2K6,
SSTR5, WNT11, PTPRCAP, PRELID3B, GATM, ADCY3, MAP2, GNG11, IVD, CCDC34, SYCN, SSTR1, MORN3, PIWIL4, NXN, ZIC4, HOXA9, NFE2L3, KATNA1, MYRF, PCDHB16, MYO1C, KYNU, FZD9, POLR3E,
BFAR, MCAM, SLC35E4, LTB4R, NACC2, FSHB, UGT1A3, NSG1, RARRES1, JADE1, EZR, ARID1B, CCDC70, ADM, OPRK1, PLXNB3, DTD2, ASPA, PROX2, TNFRSF12A, OLIG1, OR51F2, ZNHIT6, DNAI7, TACR1,
CPED1, MRPL46, TTC34, IL7R, FITM2, SPATC1, HCN2, PLA2G4A, SOFU1, WBP4, PRKCD, LAMB2, DPY19L4, NUAK2, ZUP1, NSMAF, ELMOD2, PRR32, NUDT12, TEKT4, TIMM8B, IGSF10, UCMA, COL14A1, TRMO,
XPO4, CCDC78, KRT13, POU2AF2, ZNF8, NKAPL, SLC29A1, ANGPTL1, ALDH1A1, CFAP57, ADI1, FOXRED2, FRMD8, ABCC1, TRPM3, KCNMB3, RHBDF2, USP25, LYRM9, TTC21A, PASK, URI1, CENPN, MRPL51, CENPF,
TRIM65, CRLS1, HOATZ, TIMM9, FBXW8, NAGA, SEPHS2, VN1R4, TMEM204, TEX13A, COX11, IFNG, HECTD2, EEF2, TMC7, ELOVL1, FKBP14, ALDH1L1, HGSNAT, GFI1, EPHA1, PLK1, ZNG1A, CCDC42, PLAAT3,
SEMA3B, MAPK8IP2, PHF10, SEC16B, DNAJC15, PGPEP1L, GNG5, LY75, KCNG4, WASF3, HPS3, TSFM, MRPS18B, PAFAH1B1, FREY1, CLDN14, FAM167B, HMGCLL1, ACRBP, LAT, PARPBP, PARD6A, TIPARP, ARL14EPL
